Organism: Rattus norvegicus
Source: Rat Genome Database, Mammalian Phenotype annotations

Genes whose perturbation gives this phenotype (1):
- Gla (galactosidase, alpha): PMID:34541380

Phenotype: lipidosis
abnormal fat metabolism with increased accumulation of specific lipids in tissue
Identifier: MP:0008570
Parent terms: is a increased lipid level
